# COX6A1

Organism: Homo sapiens
Source: miEAA, miRTarBase mature

microRNAs (21):
hsa-miR-186-5p, hsa-miR-300, hsa-miR-4720-3p, hsa-miR-6757-5p, hsa-miR-579-3p, hsa-miR-30c-1-3p, hsa-miR-8085, hsa-miR-6731-5p, hsa-miR-6871-5p, hsa-miR-27b-5p, hsa-miR-6882-5p, hsa-miR-4786-5p, hsa-miR-3064-3p, hsa-miR-6878-5p, hsa-miR-30c-2-3p, hsa-miR-5003-3p, hsa-miR-6788-5p, hsa-miR-3133, hsa-miR-381-3p, hsa-miR-664b-3p, hsa-miR-3974
